PXK (PX domain containing serine/threonine kinase like)
Homo sapiens, KEA3, prePPI library

Content: binding partners predicted by PrePPI

Interacting proteins (578):
RPS6KB1, MAP2K1, KIDINS220, CCND3, JUN, NEK4, GNB1, GLUD1, NOS1, CHEK1, BCL2, TNF, SPRED2, SEPTIN2, PKN2, DCLK2, SHC1, GSK3A, CAMKK1, CDK5, SCYL1, ULK2, TBC1D2B, HRAS, ZEB2,
MARK4, TNNI3, PDIK1L, IL10RB, YWHAH, MYLK, NME8, PACSIN1, CCND1, PTGS2, MSN, CAMK2D, FLNA, PDPK1, CCNA2, VCAM1, MAP3K3, NFKBIB, FBL, CAP1, NEK5, CDKL2, DIPK1A, NFKBID, ABI1,
RPL27A, HDAC2, PIM1, FER, LRRK1, NEDD4, PRKX, PINK1, KCNA5, MAPK8IP3, STK3, PKDCC, VAV1, RTN4, RHOQ, CDK13, LATS2, DAPK2, NR1H2, TERF1, CAV3, ACAP2, NDEL1, CBLB, MAP4K1,
DAPK1, NFKBIA, CAMK2A, PRKAR2B, CACNA2D1, SPAG9, AAK1, MAPKAPK2, NFKBIZ, UNC119, YWHAE, PPP1CB, GNAI1, MYBPC3, PRKD3, PSKH2, TBC1D2, EPHA10, NME7, RIOK3, SRPK2, IRAK3, ACAP1, GRB10, TRPC1,
NRBP1, CSNK1A1, GRK2, GRK7, VCP, INSR, RAB27A, PPP1R12B, EIF2AK3, ASB8, STIM1, STK17B, CDK6, ALYREF, HIPK3, TGFBR1, MAP3K10, YWHAG, FN1, NEK3, ERN1, MARK2, FKBP1A, PEBP1, IL6ST,
IRS2, BEST3, HOMER1, GNAQ, RPS6KA2, APC, ITGA4, RAC1, SIK3, EPHA5, RAB3GAP1, HDAC6, CNR1, ENTPD4, ARRB2, CDKN2D, ALDOB, RIPK1, GNAO1, KIT, CCNG1, RPS6KA3, ITK, RBBP4, CDK8,
RGN, STUB1, MAP3K5, NCS1, PICALM, TAOK1, LCK, PRKAG1, HSP90AB1, PAFAH1B1, RIPK2, ARAF, DYRK3, EGFR, MAPK3, NR4A1, KDM1A, KLK8, CAMK1, CAB39, ERBB3, TBC1D20, TNKS, IRAK2, PRKCD,
SH3KBP1, GNAI2, STK4, BTRC, PLK1, TPM1, STRADB, BTK, PRKCA, WWP2, MAP3K2, PTK2B, NOS3, SMAD3, PAK1, CDK1, NRG1, MYH6, ABL1, TGFBR2, NPTN, SRC, GABARAPL2, CST3, SGK1,
HIF1A, MAP3K8, TRIB3, GIT1, STAT5B, MAPK1, PIK3CA, PKN3, SPRED1, OGA, RAD23B, MAPK14, NEK7, G3BP2, DAPK3, CDK7, YWHAB, RAB3GAP2, PML, AP2A1, ATXN1, THRA, ARNT, VAV3, AGAP1,
CHUK, VTN, NOTCH1, SLC30A5, P2RX5, PIK3R1, ATP11B, PPP1R12A, PIM3, STK38, CSNK1G2, TFRC, TPM2, CAMK1D, SH3BP5, EVI5, MBD4, GNA13, GNAT1, SMAD1, SPRY2, HERPUD1, AKAP5, MAK, CDK19,
NFKBIL1, PKD2, CUL3, YWHAZ, MAP3K11, UBE2E1, HDAC4, IFT57, SIRT1, TSC2, ITGB3, SHC3, STAT3, AKT1, ARRB1, ANAPC4, MAP3K7, WDR48, PRKAR2A, CYLD, LYST, AKT3, ERN2, GRK5, NR1H3,
PSMD2, PSMD1, SBF2, CDK2, LYN, PNCK, HGS, JAK2, CDC42BPA, ERBB2, MAP3K19, ADRB2, SMAD6, ROS1, ABL2, PSMA1, ACVR1, MAP4K4, PRP4K, IRAK4, SFN, HTR2A, EPHA4, MTOR, GRK1,
SMAD4, AKT2, HSPA5, LAMTOR5, KRCC1, GNAZ, FGF10, CRK, CLTC, CIT, RASA1, IGBP1, OXA1L, SUMO2, OPRD1, TNNC1, MAP3K20, TNIK, PTPA, SMAP2, MAPKAPK3, APP, TNFRSF1A, LY96, ATM,
SOX2, NPR1, DMPK, NRBP2, MAPK9, SCYL2, RPS6KC1, GRB2, ATP5F1A, TAB2, PLS3, LAMP2, TBC1D15, FAF1, PLCG2, PHKG1, CDC42BPB, TONSL, DYRK1A, SNX6, GMIP, TRIB1, TRAF6, INPPL1, PSEN1,
AGFG1, PTEN, PKN1, PRKACB, YWHAQ, FICD, RAB14, IRAK1, CDK17, CACNA1G, WAS, RAF1, NEK9, HSP90B1, GLYR1, BLNK, PRKAR1B, PPP3CA, ITCH, ROCK2, PDPK2P, GIT2, SESTD1, PSMD4, EZR,
TGFB1, ATP6V1A, RPS6KA1, TSC1, EPHB2, CDK11B, CSNK1G3, GJA1, MAP3K4, STK25, SQSTM1, BCL6, BMX, CSNK1D, MAP2K4, SLC30A1, STAT5A, CCNY, SNCAIP, CSNK2A1, DOCK7, PAK2, GRK4, FGD4, MYL4,
HCRT, PEX13, BARD1, USP6NL, RB1, NIM1K, MINK1, TRAF2, CBL, RYK, UACA, TRIB2, MKNK1, CHEK2, RELA, STK26, EEA1, JAK1, ILK, BRAF, SRPK1, DDR2, PRKCI, PRKCZ, PSMD10,
CAMKK2, ADRA2A, PRKCB, MYL3, HIPK1, GNAI3, TNNT3, ACVR2B, DRD2, PPP2R1A, ROCK1, NFKBIE, CDC27, PLEK, PRKD1, PTPRC, MAPK8, CDKN1B, LEPR, AMPH, PTPN11, PACSIN2, RAB11A, CAND1, PRKCQ,
TNNT2, MLKL, ASAP2, PDGFRB, CSK, ACTBL2, EPHA3, NEDD4L, BMPR2, TBC1D14, PRKACA, CSNK2A2, TP53, MAPK6, PTK2, PEX7, CAV1, GNA11, TRIM21, PPP2CA, SYK, SUMO1, MAPK4, DLG4, CSNK1G1,
FRS2, TBCK, CDKN2A, MAPK8IP1, CPEB1, YBX3, TBC1D31, CSNK1E, MAP3K21, STK11, ALS2, DCLK1, CDK10, EIF2AK2, ARF6, TBC1D5, WDR20, MARK3, CCNT1, RALGAPA2, PPP1R2, CCNB1, MAPKAPK5, HIPK4, STK39,
IKBKB, ATP1B1, PHKG2, SNCA, NEK6, GPX1, VRK3, GSK3B, FGD2, RABGAP1, HCK, KDM4B, PRKAA1, ACVR1C, MAP4K3, MKNK2, CDK9, LRRK2, STAT1, CDK4, CALU, LIMK1, SCYL3, ERBB4, LAMB1,
PRKCE, DNAJB6, IL1RAPL1, PSKH1, MAP4K5, NFKB1, RAPGEF6, RAB5A, PEA15, FYN, NTRK2, MUSK, CCNO, RXRA, ATP6V1B2, CRYAB, SNRK, ORAI1, LATS1, AURKA, GOPC, SP100, HSPA4, GCHFR, CTNNB1,
STK24, NHERF1, HNRNPA0, EP300, ACTN4, DNAJA3, BMPR1B, HEXIM1, CTR9, OXSR1, GNAL, UBE2D1, TEC, MAST4, TBC1D1, TAOK3, TIPRL, MYLK3, MAP3K1, GABARAP, ASAP1, CUL1, IRS1, MDM2, RHOA,
STK32B, STIM2, TAF1
